Gene set: CEBPD_HepG2_hg19_2 (part 1 of 2)
Species: Homo sapiens
Database: Harmonizome dataset ENCODE Transcription Factor Binding Site Profiles
Set type: transcription factor binding site profile
Association: gene-transcription factor binding site profile associations by binding of transcription factor near transcription start site of gene in cell line
Measurement: transcription factor DNA-binding by ChIP-seq

Genes (4519):
A2M, AAA1, AAK1, AAMP, AAR2, AARS1, AARS2, AARSD1, AASDH, AASDHPPT, ABAT, ABCA5, ABCA6, ABCB6, ABCC10, ABCD3, ABCD4, ABCF2, ABCF3, ABHD11, ABHD12, ABHD14A, ABHD14A-ACY1, ABHD14B, ABHD17B,
ABHD3, ABHD4, ABHD5, ABI2, ABITRAM, ABLIM2, ABT1, ACAA1, ACACA, ACAD10, ACADM, ACADSB, ACAP3, ACAT2, ACBD3, ACBD6, ACD, ACLY, ACOT13, ACOT8, ACOX1, ACP1, ACP2, ACSF3, ACSL3,
ACSL5, ACSS2, ACTA2, ACTB, ACTG1, ACTN1, ACTN4, ACTR2, ACTR3, ACTR3B, ACYP2, ADAM17, ADAM28, ADAM9, ADAP1, ADARB1, ADAT1, ADAT2, ADCY10, ADD1, ADD3, ADGRF3, ADGRG3, ADH5, ADH6,
ADHFE1, ADI1, ADIPOR2, ADISSP, ADM, ADNP, ADO, ADPGK, ADPRS, ADRM1, ADSL, ADSS1, AEBP2, AFAP1L1, AFF1, AFF4, AFG2B, AFG3L1P, AFMID, AFTPH, AGA, AGAP1, AGAP3, AGFG2, AGK,
AGMAT, AGO1, AGO3, AGPAT5, AGPS, AGT, AGXT, AHCY, AHCYL1, AHDC1, AHNAK, AHSA2P, AHSG, AIMP2, AIRIM, AJUBA, AK3, AKAP1, AKAP7, AKAP9, AKIP1, AKIRIN1, AKIRIN2, AKR1C1, AKR7A2,
AKT1S1, AKTIP, ALB, ALDH16A1, ALDH3A2, ALDH4A1, ALDH7A1, ALDOA, ALG10, ALG10B, ALG11, ALG1L1P, ALG2, ALG3, ALKBH3, ALKBH7, ALYREF, AMACR, AMD1, AMDHD1, AMDHD2, AMOTL2, AMZ2, ANAPC1, ANAPC11,
ANAPC13, ANAPC15, ANAPC16, ANAPC2, ANAPC4, ANAPC5, ANAPC7, ANG, ANGPTL4, ANGPTL8, ANKAR, ANKEF1, ANKLE2, ANKMY2, ANKRD10, ANKRD11, ANKRD13D, ANKRD17, ANKRD27, ANKRD28, ANKRD30BL, ANKRD39, ANKRD40, ANKRD42, ANKZF1,
ANLN, ANP32B, ANTKMT, ANXA4, AP1AR, AP1G1, AP1G2, AP2A1, AP3B1, AP3S1, AP3S2, AP4E1, AP4S1, AP5S1, APBB2, API5, APIP, APLF, APLP2, APOA1, APOA2, APOB, APOC1, APOC1P1, APOC3,
APOE, APOH, APOLD1, APPBP2, APPL2, APRT, AQP11, AQR, ARAP1, ARF3, ARF4, ARF6, ARFGAP1, ARFGAP2, ARFGEF2, ARHGAP12, ARHGAP24, ARHGAP33, ARHGAP5, ARHGAP5-AS1, ARHGDIA, ARHGEF12, ARHGEF16, ARHGEF18, ARHGEF25,
ARHGEF28, ARHGEF40, ARID1A, ARID2, ARID3A, ARID4A, ARID4B, ARIH2, ARIH2OS, ARL15, ARL16, ARL2BP, ARL4D, ARL5A, ARL6IP1, ARL6IP4, ARL6IP6, ARMC10, ARMC12, ARMC6, ARMC7, ARMC9, ARNT, ARPC2, ARRDC1,
ARRDC3, ARSA, ARSB, ASAH2, ASAH2B, ASB1, ASB16-AS1, ASB3, ASB7, ASB9, ASCC1, ASCC3, ASCL2, ASGR1, ASGR2, ASH1L, ASL, ASNS, ASNSD1, ASPDH, ASPH, ASPHD1, ASPSCR1, ASXL1, ATAD3A,
ATF1, ATF2, ATF4, ATF7IP2, ATG12, ATG13, ATG16L1, ATG16L2, ATG3, ATG4B, ATG4D, ATG7, ATG9A, ATIC, ATL2, ATOX1, ATP11A, ATP11B, ATP1A1, ATP1B1, ATP1B3, ATP23, ATP2A2, ATP5F1A, ATP5F1C,
ATP5F1E, ATP5IF1, ATP5MC2, ATP5MC3, ATP5ME, ATP5MF, ATP5MF-PTCD1, ATP5MJ, ATP5PD, ATP5PF, ATP6V0A1, ATP6V0A2, ATP6V0C, ATP6V1A, ATP6V1C1, ATP6V1G2, ATP7B, ATP8B3, ATPAF1, ATPSCKMT, ATRAID, ATRIP, ATRN, ATXN1L, ATXN2,
ATXN2L, ATXN7L2, ATXN7L3, AUP1, AURKA, AURKAIP1, AVL9, AXIN2, AZI2, AZIN1, B2M, B3GNT2, B4GALT1, B4GALT2, B4GALT3, B4GALT4, B4GALT5, B4GALT7, B9D1, BAG2, BAG3, BAG4, BAHD1, BAIAP2, BAMBI,
BANF1, BANP, BAX, BAZ1A, BAZ2A, BAZ2B, BBC3, BBLN, BBS1, BCAM, BCAS2, BCAS4, BCKDHB, BCL10, BCL2L1, BCL2L11, BCL2L2, BCL2L2-PABPN1, BCL3, BCL6, BCLAF1, BDNF-AS, BDP1, BET1L, BFAR,
BHLHE40, BHLHE41, BIRC6, BIVM, BKGD, BLCAP, BLOC1S3, BLOC1S5, BLOC1S5-TXNDC5, BLTP2, BLTP3A, BLTP3B, BMP2K, BMS1, BMS1P4, BNIP3, BOD1L1, BOLA3, BOLA3-DT, BOP1, BORCS8, BORCS8-MEF2B, BPHL, BPIFB2, BPTF,
BRAP, BRAT1, BRCA1, BRD10, BRD3OS, BRD9, BRF2, BRI3, BRMS1L, BRPF3, BRWD1, BRWD1-AS1, BSG, BST2, BTAF1, BTBD1, BTBD7, BTF3L4, BTG1, BTG2, BTG3, BUB3, BUD13, BUD23, BUD31,
BZW2, C10orf88, C11orf24, C11orf58, C11orf65, C11orf71, C11orf91, C12orf57, C14orf93, C15orf61, C16orf46, C16orf95, C17orf75, C18ORF21, C18orf32, C19orf12, C19orf44, C19orf47, C19orf48P, C19orf53, C1GALT1, C1orf115, C1orf122, C1orf159, C1orf174,
C1orf35, C1orf50, C1orf52, C1QBP, C1RL, C1RL-AS1, C20orf144, C20orf204, C21orf58, C21orf91, C2orf15, C2orf42, C2orf69, C2orf72, C2orf76, C3, C3orf18, C3orf38, C4BPA, C4orf33, C4orf46, C5, C5orf24, C5orf63, C6orf120,
C6orf52, C6orf62, C7orf25, C8G, C8orf82, C9orf163, C9orf85, CA5A, CAAP1, CAB39, CABLES2, CACFD1, CADM1, CAGE1, CAHM, CALM1, CALM2, CALR, CALR3, CAMK2D, CAMK2G, CAMK2N1, CAMKMT, CANT1, CANX,
CAPN10, CAPRIN1, CARD16, CARD19, CARD9, CARHSP1, CARMIL3, CARS1, CASC2, CASC3, CASKIN2, CASP3, CASP9, CASS4, CAST, CAT, CATSPER2P1, CATSPERZ, CBFA2T2, CBFB, CBLN3, CBX3, CBX3P2, CBX4, CBX5,
CBX8, CCAR2, CCDC107, CCDC12, CCDC121, CCDC126, CCDC127, CCDC134, CCDC137, CCDC138, CCDC148, CCDC159, CCDC18, CCDC28A, CCDC38, CCDC40, CCDC43, CCDC47, CCDC50, CCDC57, CCDC7, CCDC85B, CCDC85C, CCDC88A, CCDC9,
CCDC90B, CCDC92, CCDC97, CCL15, CCL20, CCN2, CCNC, CCND1, CCNG1, CCNG2, CCNK, CCNL1, CCNT1, CCNYL1, CCT4, CCT5, CCT7, CD164, CD248, CD2AP, CD302, CD68, CDADC1, CDC16, CDC26,
CDC40, CDC42, CDC42BPG, CDC42EP1, CDC42EP4, CDC42SE1, CDC42SE2, CDC6, CDC7, CDCA5, CDCA8, CDCP2, CDIP1, CDK11A, CDK11B, CDK12, CDK13, CDK2AP2, CDK4, CDK5RAP1, CDK5RAP3, CDKN2AIP, CDKN2D, CDS1, CDS2,
CDT1, CEBPA, CEBPB, CEBPD, CEBPZ, CELF1, CELSR3, CEMIP, CEMP1, CENPB, CENPBD1P, CENPN, CENPO, CENPQ, CENPT, CEP131, CEP20, CEP250, CEP43, CEP63, CEP68, CEP78, CEP95, CERK, CERS4,
CERS6, CES1, CETN3, CFAP119, CFAP20, CFAP418, CFL1, CFL2, CFLAR, CGGBP1, CHAF1A, CHAMP1, CHCHD5, CHCHD7, CHD2, CHD4, CHD6, CHD8, CHD9, CHDH, CHKA, CHMP2A, CHMP4A, CHMP4B, CHMP4C,
CHPF, CHPT1, CHRAC1, CHTF8, CIAO1, CIAO2A, CIAPIN1, CIC, CIMIP5, CIPC, CIRBP, CIRBP-AS1, CISD1, CISD3, CITED2, CITED4, CKAP4, CKLF, CKLF-CMTM1, CKS2, CLCN2, CLCN6, CLDN1, CLDN12, CLEC16A,
CLGN, CLHC1, CLIC4, CLK1, CLK4, CLN6, CLP1, CLPB, CLSTN3, CLTC, CLU, CLUH, CLUHP3, CMC1, CMC2, CMTR1, CMTR2, CNBP, CNEP1R1, CNKSR3, CNN3, CNNM3, CNNM4, CNOT1, CNOT11,
CNOT12, CNOT4, CNOT7, CNOT8, CNOT9, CNP, CNPPD1, CNPY3, CNST, COA5, COG1, COG4, COG5, COG7, COG8, COMMD1, COMMD2, COMMD4, COMMD5, COPA, COPB1, COPS2, COPS5, COPS7B, COPS8,
COQ10B, COQ3, COQ4, COQ5, COQ7, COQ9, CORO1C, CORO2A, COTL1, COX10, COX16, COX18, COX19, COX20, COX4I1, COX5A, COX5B, COX7C, COX8A, COXFA4, CP, CPB2, CPE, CPEB2, CPNE1,
CPPED1, CPS1, CPSF1, CPSF3, CPSF4, CPSF6, CPSF7, CRAT, CREB3, CREBBP, CREBRF, CREBZF, CRELD1, CRIM1, CRK, CRLS1, CRTC1, CS, CSAD, CSE1L, CSF3R, CSGALNACT2, CSKMT, CSNK1D, CSNK1G2,
CSNK1G3, CSNK2A1, CSPP1, CSRNP1, CSRNP2, CST3, CSTF1, CSTPP1, CTCF, CTDNEP1, CTDP1, CTDSP1, CTDSP2, CTDSPL, CTF1, CTH, CTNNA1, CTNNB1, CTNNBIP1, CTNS, CTR9, CTSA, CTSB, CTSC, CTSD,
CTSH, CTU2, CUEDC1, CUL1, CUL2, CUL3, CUL4A, CUL7, CUL9, CUTA, CUX1, CWC25, CWC27, CX3CL1, CXADR, CXCL2, CXXC1, CYB5A, CYB5R4, CYBA, CYCS, CYLD, CYP20A1, CYP24A1, CYP27A1,
CYP2W1, CYP3A43, CYREN, CYRIB, CYSTM1, CYTH1, D2HGDH, DAD1, DAGLB, DALRD3, DARS1, DBI, DCAF10, DCAF11, DCAF17, DCAF5, DCAF6, DCAF7, DCAF8, DCDC1, DCP1A, DCPH1, DCPS, DCTN1, DCTN5,
DCTPP1, DCUN1D2, DCUN1D3, DCUN1D5, DCXR, DDAH2, DDHD1, DDI2, DDIT3, DDIT4, DDRGK1, DDX1, DDX10, DDX19B, DDX21, DDX27, DDX3X, DDX42, DDX5, DDX50, DDX51, DDX55, DDX56, DDX6, DEAF1,
DECR2, DEFB1, DEMA1, DENND10, DENND10P1, DENND2B, DENND4B, DENND5A, DENND6B, DENR, DEPDC5, DEPDC7, DEPP1, DERA, DESI2, DEXI, DFFA, DGAT1, DGCR6L, DGCR8, DGUOK, DHCR24, DHODH, DHPS, DHRS1,
DHRS13, DHRS2, DHRS3, DHRS4, DHRS4-AS1, DHRS4L1, DHTKD1, DHX33, DHX34, DHX35, DHX9, DIABLO, DICER1, DICER1-AS1, DIO1, DIP2C-AS1, DISP1, DKC1, DLEU2, DLST, DLX1, DLX4, DMAC2, DMAP1, DMTF1,
DNAAF1, DNAAF10, DNAAF2, DNAAF9, DNAJA1, DNAJA2, DNAJB1, DNAJB11, DNAJB12, DNAJB2, DNAJB4, DNAJB9, DNAJC10, DNAJC14, DNAJC16, DNAJC19, DNAJC2, DNAJC24, DNAJC25, DNAJC25-GNG10, DNAJC27, DNAJC27-AS1, DNAJC30, DNAJC7, DNM1L,
DNM2, DNMT3A, DNMT3B, DNPEP, DNPH1, DNTTIP1, DOC2B, DOCK5, DOP1A, DORIP1, DPEP2, DPH3, DPH5, DPM1, DPM3, DPP4, DPY19L4, DPY30, DR1, DRAM1, DRC10, DRC8, DRG1, DRG2, DSE,
DSN1, DSP, DSTYK, DTD2, DTL, DTWD1, DTX4, DUS1L, DUS4L, DUSP1, DUSP14, DUSP19, DUSP22, DUSP28, DUSP6, DUT, DVL2, DVL3, DXO, DYNC1H1, DYNC1LI1, DYNC2I1, DYNC2I2, DYNLL2, DYNLT2,
DYRK1A, DZANK1, E2F2, E2F3, E2F5, E4F1, EAF2, EAPP, EARS2, EBAG9, EBPL, ECE2, ECHS1, ECI1, ECI2, ECPAS, EDC4, EDEM2, EDF1, EEA1, EEF1A1, EEF1AKMT1, EEF1AKMT2, EEF1AKMT3, EEF1D,
EEF1G, EEF2, EEFSEC, EEIG1, EEPD1, EFCAB11, EFCAB13, EFCAB7, EFHC1, EFNA1, EFNB1, EFR3A, EGLN2, EGLN3, EHD1, EI24, EID1, EIF1, EIF1AD, EIF2AK1, EIF2AK3, EIF2AK4, EIF2B1, EIF2B3, EIF2B4,
EIF2D, EIF2S2, EIF2S3, EIF3A, EIF3F, EIF3J, EIF4A1, EIF4A2, EIF4A3, EIF4E2, EIF4EBP2, EIF4ENIF1, EIF4G1, EIF4G2, EIF4H, EIF5, EIF5B, EIF6, EIPR1, ELAVL1, ELF3, ELK4, ELMOD3, ELOA, ELOF1,
ELOVL1, ELOVL2, ELP1, ELP3, ELP5, EMC6, EMC8, EMC9, EME2, EML3, ENAH, ENC1, ENKUR, ENO1, ENO1-AS1, ENOPH1, ENPP1, ENPP3, ENTPD6, ENTPD8, ENTR1, ENTREP3, ENY2, EP300, EPAS1,
EPB41L2, EPB41L4A-AS1, EPB41L4B, EPB41L5, EPC1, EPC2, EPHA2, EPHB4, EPM2A, EPM2AIP1, EPN1, EPOP, EPS8, EPS8L2, ERBB2, ERBB3, ERCC3, ERCC5, ERCC6L2, ERCC6L2-AS1, ERF, ERGIC3, ERI1, ERLEC1, ERMAP,
ERMARD, ERN1, ERO1B, ERP44, ERRFI1, ERVK13-1, ESCO1, ESRP2, ESYT1, ESYT2, ETF1, ETFB, ETFDH, ETHE1, ETNK1, ETS2, ETV3, ETV4, ETV5, ETV6, EVA1B, EWSR1, EXD2, EXD3, EXOC3L4,
EXOC6B, EXOC7, EXOSC3, EXOSC4, EXOSC6, EXT1, EXTL3, EZH1, EZH2, EZR, F2, F7, FAAH, FAAP100, FABP1, FABP5P3, FADS1, FADS2, FAF1, FAHD2A, FAM114A2, FAM117A, FAM117B, FAM120B, FAM131A,
FAM135A, FAM168A, FAM168B, FAM169A, FAM174C, FAM177A1, FAM20B, FAM219B, FAM222A, FAM222B, FAM227B, FAM234A, FAM43B, FAM47E-STBD1, FAM53C, FAM86FP, FAM89B, FAM8A1, FANCA, FANCB, FANCC, FANCF, FANCL, FARP1, FARP2,
FARSA, FAS, FASN, FASTK, FASTKD2, FASTKD4, FASTKD5, FBF1, FBL, FBLN1, FBXL13, FBXL15, FBXL17, FBXL18, FBXL19, FBXL19-AS1, FBXL20, FBXL6, FBXL8, FBXL9P, FBXO11, FBXO21, FBXO22, FBXO24, FBXO28,
FBXO31, FBXO32, FBXO33, FBXO36, FBXO46, FBXO48, FBXO5, FBXO7, FBXW4, FBXW5, FBXW8, FCGRT, FCHO2, FCSK, FDFT1, FDXR, FEM1B, FEM1C, FERMT1, FERMT2, FGA, FGF21, FGFR1, FGFR3, FGFR4,
FGG, FHOD1, FIZ1, FKBP10, FKBP1A, FKBP1A-SDCBP2, FKBP1B, FKBP2, FKBP4, FKBP9, FKRP, FLCN, FLJ21408, FLJ30679, FLJ37201, FLJ42351, FLOT2, FMC1, FMNL2, FMO5, FN1, FN3K, FNBP4, FNDC3A, FNDC3B,
FNDC4, FOS, FOSL2, FOXA1, FOXA2, FOXA3, FOXJ3, FOXK2, FOXM1, FOXN2, FOXN4, FOXO1, FOXO3, FOXP1, FOXP4, FOXQ1, FRA10AC1, FRAT1, FRG1BP, FRS3, FSCN1, FST, FTCD, FTCDNL1, FTH1,
FTL, FTO, FUBP1, FUBP3, FUS, FUT5, FYN, FYRD1, FZD4, FZD5, G2E3, G3BP1, G6PC3, G6PD, GAA, GAB1, GABARAP, GABARAPL2, GABPA, GABPB1, GABPB1-IT1, GADD45A, GADD45B, GADD45GIP1, GALE,
GALK2, GALM, GALT, GAN, GANAB, GAPDH, GARRE1, GARS1, GART, GAS2L1, GAS5, GATA4, GATAD1, GATB, GATD1, GATD3, GBE1, GCKR, GCLC, GCN1, GDF15, GDI2, GDPD1, GEMIN7, GEN1,
GFER, GFM2, GFOD2, GFPT1, GGA1, GGA2, GGA3, GGCX, GGNBP2, GGPS1, GHITM, GIGYF2, GIT1, GLG1, GLIS3, GLMN, GLS, GLTPD2, GLUD1, GLUL, GLYCTK, GM2A, GMCL1, GMDS, GMEB1,
GMEB2, GMPPA, GMPR2, GNA11, GNA13, GNAI2, GNAI3, GNAL, GNB1L, GNG4, GNG5, GNL2, GNL3, GNPNAT1, GOLGA2, GOLPH3, GOLT1A, GOPC, GORASP2, GOSR2, GOT1, GPAA1, GPAT3, GPATCH1, GPATCH11,
GPBP1L1, GPCPD1, GPN1, GPR107, GPR108, GPR153, GPR155, GPRC5C, GPS2, GPSM2, GPT2, GPX1, GPX4, GRAMD1A, GRB7, GRINA, GRIPAP1, GRK6, GRN, GRPEL2, GRTP1, GSK3A, GSPT1, GSR, GSS,
GSTA4, GSTCD, GSTK1, GSTM3, GSTT1, GSTZ1, GTF2A1, GTF2B, GTF2H1, GTF2H3, GTF2H5, GTF2I, GTF2IRD1, GTF3C1, GTF3C2, GTF3C3, GTF3C5, GTF3C6, GTPBP10, GTPBP2, GTPBP8, GTSF1L, GUCD1, GUF1, GUSBP1,
GXYLT1, GYS1, H1-0, H1-10, H1-10-AS1, H1-2, H1-4, H2AC11, H2AC13, H2AC17, H2AC20, H2AC21, H2AC4, H2AC6, H2AC7, H2AC8, H2AX, H2AZ1, H2BC11, H2BC13, H2BC17, H2BC21, H2BC3, H2BC4, H2BC5,
H2BC7, H2BC8, H3-3A, H3-3B, H3C10, H3C12, H3C2, H3C3, H3C4, H3P6, H4C11, H4C16, H4C2, H4C3, H4C4, H4C5, H4C8, H6PD, HAAO, HACD1, HACE1, HACL2, HADHA, HADHB, HAL,
HAPSTR1, HARBI1, HARS1, HARS2, HAUS1, HAUS4, HAUS6, HBP1, HBS1L, HCFC2, HCG11, HCG18, HCG25, HCRT, HDAC1, HDAC11, HDAC3, HDAC4, HDAC5, HDDC2, HDDC3, HDGF, HDHD2, HDHD3, HDIP1,
HDLBP, HEATR3, HEATR5A, HEATR5B, HEBP2, HECTD1, HELB, HELQ, HELZ, HEMK1, HEMK2, HERC4, HERPUD1, HERPUD2, HES1, HES4, HES6, HEXA, HEXA-AS1, HEXD, HEXIM1, HEXIM2, HEY1, HEY2, HGD,
HGS, HGSNAT, HHEX, HIC2, HIF1AN, HIGD1A, HILPDA, HINT2, HIPK1, HIPK3, HIRA, HIRIP3, HIVEP1, HIVEP2, HJV, HLF, HM13, HMBOX1, HMBS, HMCES, HMG20A, HMGB2, HMGCL, HMGN1, HMGN2,
HMGXB3, HMOX1, HMOX2, HNMT, HNRNPA1, HNRNPA1L2, HNRNPA1P10, HNRNPA2B1, HNRNPA3, HNRNPAB, HNRNPC, HNRNPD, HNRNPDL, HNRNPF, HNRNPH1, HNRNPH3, HNRNPL, HNRNPLL, HNRNPR, HNRNPU, HNRNPUL1, HNRNPUL2, HNRNPUL2-BSCL2, HOMER1, HOMER2,
HOMEZ, HOOK1, HOXC13, HP, HP1BP3, HPCAL1, HPN, HPR, HPS1, HPS5, HPS6, HS1BP3, HS3ST3B1, HS6ST1, HSD11B2, HSD17B11, HSD17B4, HSDL1, HSDL2, HSF1, HSF2BP, HSP90AB1, HSP90B1, HSPA1L, HSPA4,
HSPA8, HSPA9, HSPBAP1, HSPD1, HSPE1, HSPE1-MOB4, HSPG2, HTRA2, HUS1, HYAL2, HYAL3, HYCC1, HYCC2, HYPK, IARS1, IBA57, ID1, ID2, ID3, IDH1, IDI1, IDS, IDUA, IER2, IER3,
IER5, IER5L, IFFO2, IFITM2, IFNGR1, IFNLR1, IFT122, IFT25, IFT46, IFT52, IGDCC3, IGF1R, IGF2-AS, IGF2BP1, IGF2BP2, IGF2BP3, IGF2R, IGFBP1, IGFBP4, IGFLR1, IGHMBP2, IKZF5, IL11RA, IL17RB, IL1RAP,
IL27, IL3RA, IL6R, ILK, ILKAP, IMMT, IMP4, IMPA1, IMPA2, IMPDH2, ING1, ING3, ING5, INHA, INHBE, INO80, INO80B, INO80B-WBP1, INO80E, INPP5A, INPPL1, INSIG2, INTS10, INTS12, INTS14,
INTS15, INTS2, INTS5, INTS6, INTS7, INTS9, INVS, IPMK, IPO4, IPO7, IPPK, IQCB1, IQCK, IRAK4, IRF2, IRF2BP1, IRF2BP2, IRF2BPL, IRF9, IRS1, IRX3, ISCA1, ISG20, ISL2, ISOC1,
IST1, ISY1, ISY1-RAB43, ITCH, ITGA6, ITGAE, ITGB1, ITGB1BP1, ITGB3BP, ITPR1, ITSN2, IWS1, IZUMO4, JADE3, JAG1, JAGN1, JARID2, JKAMP, JMJD4, JMJD6, JPT1, JPX, JRK, JUN, JUNB,
JUND, JUP, KANK2, KANK4, KANSL1L, KANSL2, KANSL3, KARS1, KAT6A, KAT6B, KAT7, KATNIP, KAZALD1, KBTBD2, KBTBD3, KBTBD4, KBTBD7, KCNG3, KCNJ10, KCNQ1OT1, KCTD10, KCTD18, KCTD2, KCTD20, KCTD5,
KCTD7, KDF1, KDM1A, KDM3A, KDM4A, KDM4B, KDM4C, KDM5B, KDM7A, KDSR, KGD4, KHDC4, KHDRBS3, KHNYN, KHSRP, KIAA0232, KIAA0513, KIAA0753, KIAA1191, KIF11, KIF13B, KIF16B, KIF18B, KIF1B, KIF20B,
KIF21A, KIF27, KIF2A, KIF2C, KIF7, KIFC2, KIN, KISS1R, KLB, KLC1, KLC4, KLF10, KLF3, KLF6, KLHDC2, KLHDC8B, KLHL11, KLHL12, KLHL17, KLHL21, KLHL22, KLHL24, KLHL25, KLHL27, KLHL30,
KLK10, KLLN, KMT2A, KMT2C, KMT2E, KMT5A, KMT5B, KNL1, KNOP1, KNTC1, KPNA2, KPNA5, KPNB1, KRABD5, KRAS, KRCC1, KRR1, KRT18, KRT34, KRT38, KRT8, KRTCAP2, L3HYPDH, LAMA5, LAMP2,
LAMTOR4, LANCL1, LANCL2, LAP3, LAPTM4A, LARP1B, LARS1, LAS1L, LASP1, LATS1, LATS2, LBR, LCA5, LCAT, LCMT1, LDHA, LDHD, LDLR, LDLRAD1, LEMD2, LFNG, LGALS3BP, LGMN, LGR4, LGR5,
LIAS, LIG1, LIMA1, LIME1, LIMS1, LIN37, LIN54, LIN7C, LIN9, LINC00189, LINC00261, LINC00273, LINC00313, LINC00467, LINC00612, LINC00862, LINC01547, LINS1, LIPT1, LIPT2, LITAF, LLGL2, LMAN1, LMAN2L, LMBR1L,
LMF2, LMNA, LMNB1, LMNB2, LMNTD2, LOC100129518, LOC100130691, LOC100131564, LOC100131655, LOC100272217, LOC100286922, LOC100288846, LOC100288911, LOC100289230, LOC100289361, LOC100289495, LOC100289511, LOC100422737, LOC100499194, LOC100506368, LOC100506469, LOC100506746, LOC100507053, LOC100507217, LOC100507462,
LOC100507557, LOC100507564, LOC100507634, LOC100630918, LOC100652770, LOC145783, LOC148709, LOC256880, LOC257396, LOC285074, LOC285847, LOC339803, LOC344967, LOC391322, LOC400548, LOC440600, LOC441204, LOC644656, LOC644961, LOC645513, LOC646626, LOC646903, LOC647323, LOC652276, LOC653160,
LOC728730, LOC729970, LOC730101, LONRF1, LONRF3, LPCAT3, LPIN3, LRCH3, LRCH4, LRIF1, LRIG1, LRIG3, LRP1, LRP10, LRP2BP, LRPPRC, LRRC27, LRRC41, LRRC42, LRRC45, LRRC46, LRRC59, LRRC75B, LRSAM1, LSM1,
LSM12, LSM14A, LSM14B, LSM4, LSM5, LSM7, LSR, LTA4H, LTBP3, LTBR, LTV1, LUC7L2, LUC7L3, LURAP1L, LYPLA1, LYRM1, LYSET, LYSMD4, LYZ, LZIC, LZTFL1, LZTS3, M6PR, MACF1, MACO1,
MACROH2A1, MAD1L1, MAD2L1BP, MADD, MAF1, MAGEF1, MAGOH, MAIP1, MAK16, MAL2, MALAT1, MAML1, MAN1A1, MAN1A2, MAN2A1, MAN2C1, MANBAL, MAP1LC3B, MAP2K2, MAP2K3, MAP2K5, MAP3K1, MAP3K14, MAP3K3, MAP3K8,
MAP4, MAP4K3, MAPK1, MAPK14, MAPK1IP1L, MAPK3, MAPK7, MAPK8IP3, MAPRE1, MARCHF3, MARCHF6, MARCHF7, MARCKS, MARCKSL1, MARF1, MARS1, MARS2, MAT1A, MAT2A, MATCAP1, MATCAP2, MAU2, MAVS, MAZ, MBD1,
MBD2, MBD4, MBD5, MBD6, MBIP, MBLAC2, MBTD1, MBTPS2, MC1R, MC3R, MCEE, MCFD2, MCL1, MCM3AP, MCM4, MCMBP, MCRIP1, MCRIP2, MDH1, MDH1B, MDH2, MDM2, MDM4, MDP1, MED11,
MED13, MED13L, MED22, MED23, MED25, MED26, MED28, MED29, MED30, MEF2B, MEIS1, MEMO1, MEPCE, MERTK, METAP1D, METTL1, METTL14, METTL21A, METTL22, METTL23, METTL26, METTL8, METTL9, MFAP1, MFAP3,
MFAP3L, MFSD11, MGAT1, MGAT4A, MGAT4B, MGC72080, MGME1, MGRN1, MGST2, MIA2, MIB1, MIB2, MICALL2, MICU2, MIDEAS, MIDN, MIIP, MIMS2, MIMT1, MINDY2, MIOS, MIPOL1, MIR1281, MIR1282, MIR1292,
MIR146B, MIR153-1, MIR1538, MIR1539, MIR17, MIR17HG, MIR181A2HG, MIR181B2, MIR18A, MIR1908, MIR191, MIR1915, MIR1915HG, MIR194-2, MIR19A, MIR21, MIR210, MIR210HG, MIR22HG, MIR26B, MIR3153, MIR3178, MIR3180-4, MIR3184, MIR3188,
MIR3189, MIR3190, MIR3191, MIR3193, MIR320A, MIR345, MIR3615, MIR3648-1, MIR3651, MIR3652, MIR3656, MIR3682, MIR3687-1, MIR375, MIR3912, MIR3917, MIR3939, MIR3944, MIR423, MIR425, MIR4257, MIR4309, MIR4423, MIR4426, MIR4434,
MIR4470, MIR4505, MIR4515, MIR4519, MIR4522, MIR4523, MIR4651, MIR4665, MIR4707, MIR4727, MIR4734, MIR4738, MIR4741, MIR4754, MIR4792, MIR483, MIR484, MIR549A, MIR632, MIR636, MIR638, MIR663A, MIR663B, MIR760, MIR933,
MIS18A, MIS18BP1, MITD1, MITF, MKKS, MKNK2, MKRN1, MKRN2, MLF2, MLH1, MLLT10, MLLT11, MLLT6, MLST8, MLX, MLXIPL, MMAA, MMADHC, MMD, MMP11, MMP19, MMS19, MMUT, MNAT1, MNMIP1,
MNT, MOAP1, MOB2, MOB3A, MOB4, MOCS1, MOCS2, MOCS3, MOGAT3, MOGS, MON1A, MON1B, MORC3, MOSPD2, MPC1, MPC2, MPG, MPHOSPH10, MPND, MPST, MPV17, MPV17L, MRC2, MREG, MRFAP1,
MRGBP, MRNIP, MROH8, MRPL1, MRPL10, MRPL12, MRPL13, MRPL14, MRPL15, MRPL16, MRPL18, MRPL19, MRPL2, MRPL20, MRPL21, MRPL23-AS1, MRPL28, MRPL3, MRPL30, MRPL36, MRPL38, MRPL39, MRPL40, MRPL44, MRPL45P2
